CAPNS1 (Homo sapiens): relations recorded in MSigDB transcription factor motif sets

CAPNS1 has its expression controlled by BACH2; JUN; NRF1; SP1.